Organism: Homo sapiens
Source: DisGeNET, curated associations
Class: Disease or Syndrome

Associated genes (5):
- PLAT (plasminogen activator, tissue type): score 0.30; CTD; 1 papers
- S100A1 (S100 calcium binding protein A1): score 0.30; CTD; 1 papers
- S100A4 (S100 calcium binding protein A4): score 0.30; CTD; 1 papers
- S100A6 (S100 calcium binding protein A6): score 0.30; CTD; 1 papers
- S100B (S100 calcium binding protein B): score 0.30; CTD; 1 papers

Disease: Cerebral Vasospasm
UMLS: C0265110
